# late endosome

Organism: Nakaseomyces glabratus CBS 138
Source: Gene Ontology annotations
Aspect: cellular component
Evidence codes: IEA electronic annotation

A prelysosomal endocytic organelle differentiated from early endosomes by lower lumenal pH and different protein composition. Late endosomes are more spherical than early endosomes and are mostly juxtanuclear, being concentrated near the microtubule organizing center.

Genes annotated directly (3):
- CAGL0I07095g: located in, IEA
- CAGL0J04312g: located in, IEA
- PEP12 (SNAP receptor PEP12): located in, IEA

Further genes annotated to more specific terms (2):
CAGL0G01430g, CAGL0E06226g

Identifier: GO:0005770
Synonyms: prevacuolar compartment
Parent terms: is a endosome
Child terms with annotated genes: multivesicular body (2)
